decreased glucokinase activity
Mus musculus, Mouse Genome Informatics, Mammalian Phenotype annotations of single-gene genotypes

reduced ability to catalyze the reaction: ATP + D-glucose = ADP + D-glucose-6-phosphate

Identifier: MP:0011606
Synonyms: decreased ATP:D-glucose 6-phosphotransferase activity; decreased glucokinase (phosphorylating); decreased glucose kinase activity
Parent terms: is a abnormal glucokinase activity

Genes whose perturbation gives this phenotype (2):
- Gck (glucokinase): Gck<tm2Mgn>/Gck<+> PMID:17353190; Gck<tm3Mgn>/Gck<+> PMID:17353190; Gck<tm3Mgn>/Gck<tm3Mgn> PMID:17353190; 2 more
- Gckr (glucokinase regulatory protein): Gckr<tm1Bms>/Gckr<tm1Bms> PMID:10588736; Gckr<tm1Jfg>/Gckr<tm1Jfg> PMID:10713097
